Pathway: Phospholipase C Signaling Pathway
Species: Mus musculus
Database: PathWhiz, Enrichment Map gene sets
Identifier: PW109280
Note: members projected from human orthologs

Genes (5):
Akt1, Pik3r6, Plcb1, Plcg1, Prkca
